Spleen - Neutrophils_1 (cell type enriched in tissue)
Homo sapiens, Human Protein Atlas

Genes (37):
RETN, PRG2, TCN1, OLFM4, SERPINB10, ATP8B4, ELANE, RAB44, RNASE2, PRRT4, CTSG, SLC28A3, PLPPR3, COL17A1, PRSS57, LPO, LGALS12, CEBPE, MPO, RNASE3, DEFA3, CEACAM8, PRG3, DEFA1B, PRTN3,
CLC, DEFA1, TARM1, AZU1, ABCA13, DEFA4, BPI, CEACAM6, EPX, MS4A3, VSTM1, MMP8
